Organism: Homo sapiens
Source: Harmonizome dataset GeneSigDB Published Gene Signatures
Set type: PubMedID
Association: gene-PubMedID associations by PubMedID of publication reporting gene signature
Measurement: association by data aggregation

Genes (33):
IL33, GLA, SQSTM1, WDR26, F2RL2, GCLC, RIT1, ITGA2, PPIF, UBASH3B, SERPINE1, PCDH9, TMEM158, TM4SF1, JDP2, SAT1, MEIS1, DNAJB4, OSGIN2, NAV3, GK, FST, MYLK, PTP4A1, NOP16,
DIMT1, AKR1C1, NECTIN3, NUPR1, PPP1R15A, TRPC4, GLS, AKR1B10

Gene set: 19489030-SuppTable6
Study: PMID:19489030
Link: http://genesigdb.org/genesigdb/signaturedetail.jsp?signatureId=19489030-SuppTable6
